microRNA set: RP11-478L17.1
Species: Homo sapiens
Database: miEAA, NPInter precursor

microRNAs (2):
hsa-mir-24-1, hsa-mir-421
